# RING1 (ring finger protein 1) (part 8 of 9)

Organism: Homo sapiens
Source: GTRD 20.06
Method: at least one ChIP-seq meta-cluster of the factor in the promoter, -1000 to +100 bp from the transcription start site

Bound genes, continued:
PRKAA1, PRKAA2, PRKAB1, PRKAB1-AS1, PRKAB2, PRKACA, PRKACB, PRKAG1, PRKAG2, PRKAG3, PRKAR1A, PRKAR2A-AS1, PRKAR2B, PRKCA, PRKCB, PRKCD, PRKCE, PRKCH, PRKCH-AS2, PRKCI, PRKCQ, PRKCQ-AS1, PRKCSH, PRKCZ, PRKCZ-DT,
PRKD1, PRKD2, PRKD3, PRKD3-DT, PRKDC, PRKG1, PRKG2, PRKN, PRKRA, PRKRIP1, PRKY, PRLR, PRMT1, PRMT2, PRMT2IP, PRMT5, PRMT5-DT, PRMT7, PRND, PRNP, PROC, PROCA1, PROCR, PRODH2, PRODHLP,
PROK2, PROM1, PROM2, PRORP, PROS1, PROSER1, PROSER2, PROSER2-AS1, PROSER3, PROX1, PROX1-AS1, PROX2, PRP4K, PRPF19, PRPF3, PRPF31, PRPF38A, PRPF39, PRPF39-DT, PRPF4, PRPF40A, PRPF40B, PRPF6, PRPF8, PRPH,
PRPS1L1, PRPSAP1, PRPSAP2, PRR11, PRR12, PRR14, PRR14L, PRR15, PRR16, PRR18, PRR19, PRR23A, PRR23C, PRR27, PRR29, PRR29-AS1, PRR3, PRR30, PRR4, PRR5, PRR5-ARHGAP8, PRR5L, PRR7, PRRC1, PRRC2A,
PRRC2B, PRRC2C, PRRG2, PRRG4, PRRT1, PRRT2, PRRT3-AS1, PRRT4, PRRX1, PRRX2, PRRX2-AS1, PRSS1, PRSS16, PRSS22, PRSS23, PRSS3, PRSS36, PRSS3P4, PRSS47P, PRSS51, PRSS54, PRSS56, PRTFDC1, PRTN3, PRUNE1,
PRUNE2, PRXL2A, PRXL2AP1, PRXL2B, PRXL2C, PSAP, PSAT1, PSAT1P3, PSCA, PSD, PSD2-AS1, PSD3, PSD4, PSEN1, PSEN2, PSG10P, PSG11, PSG2, PSG4, PSG6, PSG7, PSG8, PSG9, PSKH2, PSMA1,
PSMA2, PSMA3, PSMA3-AS1, PSMA4, PSMA5, PSMA6, PSMA7, PSMA8, PSMB10, PSMB3, PSMB3P1, PSMB3P2, PSMB4, PSMB6, PSMB7, PSMB8, PSMB9, PSMC1, PSMC2, PSMC3IP, PSMC4, PSMC5, PSMC6, PSMD1, PSMD10,
PSMD10P3, PSMD11, PSMD12, PSMD12P1, PSMD13, PSMD14, PSMD14-DT, PSMD2, PSMD2P1, PSMD3, PSMD4, PSMD5, PSMD6, PSMD7, PSMD8, PSMD9, PSME1, PSME2, PSME2P4, PSME2P5, PSME3, PSME3IP1, PSME4, PSMF1, PSMG1,
PSMG2, PSMG3, PSMG3-AS1, PSORS1C1, PSPH, PSTK, PTBP1, PTBP2, PTBP3, PTCD1, PTCD2, PTCD2P1, PTCD3, PTCH1, PTCH2, PTCHD4, PTCRA, PTCSC2, PTDSS1, PTEN, PTENP1, PTENP1-AS, PTER, PTF1A, PTGDR2,
PTGDS, PTGER3, PTGER4, PTGES, PTGES2, PTGES2-DT, PTGES3L, PTGES3L-AARSD1, PTGES3P4, PTGFRN, PTGIR, PTGIS, PTGR1, PTGR2, PTGR3, PTGS1, PTGS2, PTH1R, PTH2, PTH2R, PTHLH, PTK2, PTK2B, PTK7, PTMA,
PTP4A1, PTP4A2, PTPA, PTPDC1, PTPMT1, PTPN1, PTPN11, PTPN12, PTPN13, PTPN14, PTPN18, PTPN2, PTPN20, PTPN21, PTPN23, PTPN23-DT, PTPN3, PTPN4, PTPN6, PTPN7, PTPN9, PTPRA, PTPRB, PTPRD, PTPRE,
PTPRF, PTPRG, PTPRG-AS1, PTPRH, PTPRJ, PTPRK, PTPRM, PTPRN, PTPRN2, PTPRR, PTPRS, PTPRT-AS1, PTPRU, PTPRZ1, PTRH2, PTRHD1, PTS, PTTG1, PTTG1IP, PTTG1IP2, PUDP, PUF60, PUM1, PUM2, PURA,
PURB, PURG, PURPL, PUS1, PUS10, PUS7, PUS7L, PUSL1, PVALB, PVALEF, PVR, PVRIG, PVT1, PWP1, PWWP2A, PWWP2B, PWWP3A, PXDC1, PXDN, PXDNL, PXK, PXMP2, PXN, PXN-AS1, PXT1,
PXYLP1, PYCARD, PYCR1, PYCR2, PYGB, PYGL, PYGM, PYGO1, PYGO2, PYROXD2, PYY, PYY2, PZP, QARS1, QDPR, QKI, QNG1, QPCT, QPRT, QRFPR, QRICH2, QRSL1, QRSL1P1, QRSL1P3, QSER1,
QSOX1, QTGAL, QTMAN, QTRT1, QTRT2, R3HCC1, R3HCC1L, R3HDM1, R3HDM2, R3HDM2-DT, R3HDM4, R3HDML-AS1, RAB10, RAB11A, RAB11B, RAB11B-AS1, RAB11FIP1, RAB11FIP2, RAB11FIP3, RAB11FIP4, RAB11FIP5, RAB12, RAB13, RAB14, RAB15,
RAB17, RAB17-DT, RAB18, RAB19, RAB1A, RAB1B, RAB20, RAB21, RAB23, RAB24, RAB27A, RAB27B, RAB28, RAB29, RAB2A, RAB2B, RAB30, RAB30-DT, RAB31, RAB33B, RAB33B-AS1, RAB34, RAB35, RAB35-AS1, RAB36,
RAB37, RAB3C, RAB3GAP1, RAB3GAP2, RAB3IL1, RAB3IP, RAB3IP-DT, RAB40B, RAB4A, RAB4A-AS1, RAB4B, RAB5A, RAB5B, RAB5C, RAB5IF, RAB6A, RAB6B, RAB6D, RAB7A, RAB7B, RAB8A, RAB8B, RABAC1, RABEP1, RABEP2,
RABEPK, RABGAP1, RABGAP1L, RABGAP1L-DT, RABGEF1, RABGEF1P1, RABGGTA, RABGGTB, RABL2A, RABL2B, RABL3, RABL6, RAC1, RAC1P7, RAC1P9, RAC3, RACGAP1, RACK1, RAD1, RAD17, RAD18, RAD21, RAD21L1, RAD23A, RAD23B,
RAD23BP1, RAD50, RAD51, RAD51AP2, RAD51B, RAD51C, RAD52, RAD54B, RAD54L, RAD54L2, RAD9A, RAD9B, RADIL, RAE1, RAET1E, RAET1E-AS1, RAET1G, RAET1K, RAG1, RAG2, RAI14, RALA, RALB, RALBP1, RALBP1P1,
RALGAPA1, RALGAPA1P1, RALGAPB, RALGDS, RALGPS1, RALGPS2, RALY, RALYL, RAMAC, RAMP1, RAMP2, RAMP2-AS1, RAN, RANBP1, RANBP10, RANBP17, RANBP2, RANBP3, RANBP3-DT, RANBP6, RANBP9, RANGAP1, RANGRF, RAP1A, RAP1B,
RAP1GAP, RAP1GAP2, RAP1GAP2-AS1, RAP1GDS1, RAP2A, RAP2CP1, RAPGEF1, RAPGEF3, RAPGEF4, RAPGEF4-AS1, RAPGEF5, RAPGEF6, RAPGEFL1, RAPH1, RARA, RARB, RARG, RARRES1, RARRES2P10, RARRES2P5, RARRES2P6, RARS1, RARS2, RASA1, RASA2-IT1,
RASA4, RASAL1, RASAL2, RASAL2-AS1, RASAL3, RASD2, RASEF, RASGEF1A, RASGEF1B, RASGRF1, RASGRF2, RASGRP1, RASGRP2, RASGRP3, RASGRP4, RASL10B, RASL12, RASSF1, RASSF1-AS1, RASSF10, RASSF2, RASSF3, RASSF3-AS1, RASSF4, RASSF5,
RASSF6, RASSF7, RAVER1, RAVER2, RB1CC1, RBAK, RBAK-RBAKDN, RBAKDN, RBBP4, RBBP5, RBBP6, RBBP7, RBBP8, RBBP8-AS1, RBBP9, RBCK1, RBFA, RBFOX1, RBFOX2, RBFOX3, RBIS, RBISP5, RBKS, RBL1, RBL2,
RBM10, RBM11, RBM12, RBM12B, RBM12B-DT, RBM15, RBM17, RBM18, RBM19, RBM20, RBM22, RBM23, RBM24, RBM25, RBM26, RBM26-AS1, RBM27, RBM27-POU4F3, RBM28, RBM33, RBM39, RBM4, RBM42, RBM43, RBM44,
RBM45, RBM47, RBM47-AS1, RBM48, RBM4B, RBM5, RBM6, RBM7, RBM8A, RBMS1, RBMS2, RBMS3, RBMS3-AS2, RBMX2, RBMX2P1, RBMXL2, RBP1, RBP2, RBP4, RBP5, RBPJ, RBPJL, RBPMS, RBPMS-AS1, RBPMS2,
RBSN, RBX1, RC3H1, RC3H1-DT, RC3H2, RCAN1, RCAN2, RCAN2-DT, RCAN3, RCBTB1, RCBTB2, RCC1, RCC1L, RCC2, RCC2P5, RCCD1, RCE1, RCHY1, RCL1, RCN1, RCN2, RCOR1, RCOR2, RCOR3, RCSD1,
RD3L, RDH10, RDH10-AS1, RDH11, RDH12, RDH13, RDH14, RDH5, RDH8, RDM1, RDX, RDXP1, REC114, RECK, RECQL, RECQL4, RECQL5, REDIC1, REELD1, REEP1, REEP3, REEP4, REEP5, REL, REL-DT,
RELA, RELB, RELL1, RELL2, RELN, RELT, REM1, REM2, REN, REPIN1, REPS1, RER1, RERE, RERG, RESF1, RESP18, REST, RETREG1, RETREG2, RETREG3, RETSAT, REV1, REV3L, REX1BD, REXO2,
REXO5, RF02164, RFC1, RFC2, RFC4, RFC5, RFESD, RFFL, RFK, RFKP2, RFKP3, RFKP6, RFNG, RFPL2, RFPL3, RFPL3S, RFT1, RFTN1, RFWD3, RFX2, RFX3, RFX4, RFX5, RFX5-AS1, RFX6,
RFX8, RFXANK, RGL1, RGL2, RGL3, RGMA, RGMB, RGMB-AS1, RGP1, RGPD3, RGPD4, RGPD4-DT, RGPD8, RGR, RGS10, RGS12, RGS14, RGS16, RGS17, RGS2, RGS20, RGS22, RGS3, RGS5, RGS6,
RGS7, RGS7BP, RGS8, RGS9, RGS9BP, RGSL1, RHBDD1, RHBDD2, RHBDD3, RHBDF1, RHBDF1P1, RHBDL1, RHBDL2, RHBDL3, RHBG, RHCE, RHCG, RHEB, RHEBL1, RHEX, RHNO1, RHOBTB1, RHOBTB2, RHOBTB2-AS1, RHOBTB3,
RHOC, RHOD, RHOF, RHOG, RHOH, RHOJ, RHOQ, RHOT1, RHOT1P1, RHOU, RHOV, RHPN1-AS1, RHPN2, RIBC1, RIBC2, RIC1, RIC3, RIC3-DT, RIC8A, RIC8B, RICTOR, RIDA, RIDAP1, RIGI, RIIAD1,
RILP, RILPL1, RILPL2, RIMBP2, RIMKLA, RIMKLB, RIMOC1, RIMS1, RIMS2, RIMS3, RIMS4, RIN2, RIN3, RING1, RINL, RINT1, RIOK1, RIOK2, RIOK3, RIOX1, RIOX2, RIPK2, RIPK4, RIPOR1, RIPOR2,
RIPOR3-AS1, RIPPLY3, RIT1, RITA1, RLBP1, RLIG1, RLIG1P1, RLIMP2, RLIMP3, RLN1, RLN2, RMC1, RMDN1, RMDN2, RMDN3, RMI1, RMI2, RMND1, RMND5B, RMP24, RMP64, RMRP, RMST, RN7SK, RN7SKP1,
RN7SKP10, RN7SKP104, RN7SKP109, RN7SKP11, RN7SKP112, RN7SKP114, RN7SKP115, RN7SKP117, RN7SKP118, RN7SKP127, RN7SKP130, RN7SKP147, RN7SKP152, RN7SKP16, RN7SKP160, RN7SKP167, RN7SKP175, RN7SKP179, RN7SKP193, RN7SKP2, RN7SKP204, RN7SKP207, RN7SKP218, RN7SKP226, RN7SKP231,
RN7SKP250, RN7SKP258, RN7SKP279, RN7SKP288, RN7SKP289, RN7SKP3, RN7SKP30, RN7SKP37, RN7SKP46, RN7SKP55, RN7SKP64, RN7SKP68, RN7SKP72, RN7SKP73, RN7SKP76, RN7SKP8, RN7SKP80, RN7SKP83, RN7SKP85, RN7SKP89, RN7SKP92, RN7SKP94, RN7SKP98, RN7SL1, RN7SL104P,
RN7SL105P, RN7SL11P, RN7SL121P, RN7SL123P, RN7SL12P, RN7SL148P, RN7SL159P, RN7SL160P, RN7SL163P, RN7SL164P, RN7SL167P, RN7SL169P, RN7SL16P, RN7SL174P, RN7SL176P, RN7SL178P, RN7SL181P, RN7SL185P, RN7SL187P, RN7SL197P, RN7SL2, RN7SL202P, RN7SL203P, RN7SL209P, RN7SL215P,
RN7SL220P, RN7SL233P, RN7SL23P, RN7SL241P, RN7SL248P, RN7SL261P, RN7SL267P, RN7SL26P, RN7SL272P, RN7SL278P, RN7SL285P, RN7SL3, RN7SL300P, RN7SL304P, RN7SL307P, RN7SL308P, RN7SL30P, RN7SL319P, RN7SL328P, RN7SL337P, RN7SL340P, RN7SL341P, RN7SL346P, RN7SL34P, RN7SL350P,
RN7SL352P, RN7SL356P, RN7SL371P, RN7SL37P, RN7SL390P, RN7SL394P, RN7SL39P, RN7SL402P, RN7SL417P, RN7SL426P, RN7SL431P, RN7SL443P, RN7SL444P, RN7SL445P, RN7SL448P, RN7SL44P, RN7SL452P, RN7SL453P, RN7SL457P, RN7SL459P, RN7SL45P, RN7SL471P, RN7SL473P, RN7SL474P, RN7SL480P,
RN7SL481P, RN7SL483P, RN7SL487P, RN7SL492P, RN7SL495P, RN7SL497P, RN7SL498P, RN7SL4P, RN7SL50P, RN7SL520P, RN7SL521P, RN7SL525P, RN7SL530P, RN7SL555P, RN7SL556P, RN7SL575P, RN7SL577P, RN7SL586P, RN7SL587P, RN7SL594P, RN7SL596P, RN7SL598P, RN7SL600P, RN7SL606P, RN7SL616P,
RN7SL623P, RN7SL630P, RN7SL633P, RN7SL634P, RN7SL635P, RN7SL63P, RN7SL649P, RN7SL650P, RN7SL660P, RN7SL665P, RN7SL66P, RN7SL672P, RN7SL677P, RN7SL685P, RN7SL68P, RN7SL692P, RN7SL698P, RN7SL713P, RN7SL719P, RN7SL726P, RN7SL733P, RN7SL736P, RN7SL757P, RN7SL760P, RN7SL769P,
RN7SL76P, RN7SL771P, RN7SL789P, RN7SL793P, RN7SL794P, RN7SL798P, RN7SL811P, RN7SL812P, RN7SL815P, RN7SL81P, RN7SL82P, RN7SL832P, RN7SL837P, RN7SL840P, RN7SL843P, RN7SL862P, RN7SL869P, RN7SL88P, RN7SL97P, RNA5S12, RNA5S17, RNA5S6, RNA5SP105, RNA5SP122, RNA5SP143,
RNA5SP146, RNA5SP152, RNA5SP155, RNA5SP162, RNA5SP18, RNA5SP180, RNA5SP181, RNA5SP19, RNA5SP190, RNA5SP202, RNA5SP203, RNA5SP207, RNA5SP21, RNA5SP233, RNA5SP237, RNA5SP239, RNA5SP242, RNA5SP243, RNA5SP244, RNA5SP246, RNA5SP248, RNA5SP25, RNA5SP256, RNA5SP260, RNA5SP278,
RNA5SP282, RNA5SP283, RNA5SP286, RNA5SP287, RNA5SP293, RNA5SP298, RNA5SP301, RNA5SP320, RNA5SP328, RNA5SP333, RNA5SP349, RNA5SP359, RNA5SP363, RNA5SP377, RNA5SP378, RNA5SP384, RNA5SP385, RNA5SP386, RNA5SP387, RNA5SP40, RNA5SP411, RNA5SP412, RNA5SP413, RNA5SP425, RNA5SP434,
RNA5SP436, RNA5SP437, RNA5SP444, RNA5SP448, RNA5SP45, RNA5SP452, RNA5SP456, RNA5SP457, RNA5SP468, RNA5SP469, RNA5SP470, RNA5SP475, RNA5SP481, RNA5SP486, RNA5SP489, RNA5SP491, RNA5SP492, RNA5SP498, RNA5SP528, RNA5SP531, RNA5SP532, RNA5SP69, RNA5SP71, RNA5SP75, RNA5SP78,
RNA5SP84, RNA5SP85, RNA5SP86, RNA5SP88, RNA5SP89, RNA5SP90, RNA5SP95, RNASE1, RNASE10, RNASE11, RNASE4, RNASE7, RNASEH1, RNASEH2A, RNASEH2B, RNASEH2C, RNASEK, RNASEK-C17orf49, RNASEL, RNASET2, RND2, RND3, RNF10, RNF103, RNF103-CHMP3,
RNF11, RNF111, RNF112, RNF114, RNF115, RNF121, RNF123, RNF126, RNF13, RNF130, RNF135, RNF138, RNF138P2, RNF139, RNF139-DT, RNF14, RNF141, RNF144A, RNF144B, RNF145, RNF146, RNF14P2, RNF14P3, RNF150, RNF151,
RNF152, RNF157, RNF157-AS1, RNF166, RNF167, RNF168, RNF169, RNF17, RNF170, RNF180, RNF181, RNF182, RNF183, RNF187, RNF19A, RNF19B, RNF2, RNF20, RNF207, RNF212, RNF212-DT, RNF213, RNF213-AS1, RNF214, RNF216,
RNF216-IT1, RNF216P1, RNF217, RNF217-AS1, RNF220, RNF222, RNF227, RNF31, RNF32, RNF32-DT, RNF34, RNF38, RNF4, RNF40, RNF41, RNF43, RNF44, RNF6, RNF7, RNF8, RNFT1, RNFT1-DT, RNFT2, RNGTT, RNH1,
RNLS, RNMT, RNPC3, RNPC3-DT, RNPC3P1, RNPEP, RNPEPL1, RNPS1, RNU1-1, RNU1-103P, RNU1-108P, RNU1-125P, RNU1-132P, RNU1-136P, RNU1-153P, RNU1-154P, RNU1-155P, RNU1-30P, RNU1-31P, RNU1-38P, RNU1-52P, RNU1-5P, RNU1-61P, RNU1-64P, RNU1-7P,
RNU1-83P, RNU1-84P, RNU105C, RNU11-6P, RNU2-11P, RNU2-14P, RNU2-17P, RNU2-2, RNU2-27P, RNU2-32P, RNU2-36P, RNU2-49P, RNU2-4P, RNU2-51P, RNU2-59P, RNU2-63P, RNU2-65P, RNU4-15P, RNU4-2, RNU4-22P, RNU4-24P, RNU4-32P, RNU4-34P, RNU4-40P, RNU4-42P,
RNU4-47P, RNU4-50P, RNU4-63P, RNU4-68P, RNU4ATAC11P, RNU5D-1, RNU5E-4P, RNU5E-6P, RNU5F-2P, RNU6-1, RNU6-1003P, RNU6-1004P, RNU6-100P, RNU6-1013P, RNU6-1043P, RNU6-1050P, RNU6-1055P, RNU6-1068P, RNU6-106P, RNU6-1084P, RNU6-1085P, RNU6-1095P, RNU6-1099P, RNU6-1107P, RNU6-110P,
RNU6-1143P, RNU6-1146P, RNU6-1149P, RNU6-1152P, RNU6-1154P, RNU6-1158P, RNU6-1162P, RNU6-117P, RNU6-1183P, RNU6-1197P, RNU6-1206P, RNU6-1209P, RNU6-120P, RNU6-1214P, RNU6-1215P, RNU6-121P, RNU6-1231P, RNU6-1232P, RNU6-1234P, RNU6-1236P, RNU6-1237P, RNU6-123P, RNU6-1256P, RNU6-1261P, RNU6-1262P,
RNU6-1267P, RNU6-126P, RNU6-1272P, RNU6-1276P, RNU6-1297P, RNU6-1299P, RNU6-1305P, RNU6-1306P, RNU6-1309P, RNU6-1327P, RNU6-1329P, RNU6-135P, RNU6-141P, RNU6-148P, RNU6-151P, RNU6-158P, RNU6-160P, RNU6-163P, RNU6-168P, RNU6-176P, RNU6-180P, RNU6-189P, RNU6-190P, RNU6-199P, RNU6-206P,
RNU6-222P, RNU6-231P, RNU6-237P, RNU6-242P, RNU6-246P, RNU6-25P, RNU6-262P, RNU6-283P, RNU6-288P, RNU6-295P, RNU6-298P, RNU6-304P, RNU6-307P, RNU6-326P, RNU6-32P, RNU6-336P, RNU6-340P, RNU6-363P, RNU6-370P, RNU6-375P, RNU6-378P, RNU6-390P, RNU6-392P, RNU6-412P, RNU6-415P,
RNU6-416P, RNU6-418P, RNU6-430P, RNU6-433P, RNU6-450P, RNU6-453P, RNU6-455P, RNU6-456P, RNU6-45P, RNU6-470P, RNU6-475P, RNU6-481P, RNU6-487P, RNU6-500P, RNU6-509P, RNU6-523P, RNU6-539P, RNU6-541P, RNU6-565P, RNU6-573P, RNU6-57P, RNU6-584P, RNU6-588P, RNU6-597P, RNU6-600P,
RNU6-618P, RNU6-61P, RNU6-638P, RNU6-642P, RNU6-647P, RNU6-661P, RNU6-670P, RNU6-673P, RNU6-678P, RNU6-696P, RNU6-7, RNU6-703P, RNU6-728P, RNU6-758P, RNU6-759P, RNU6-760P, RNU6-772P, RNU6-778P, RNU6-780P, RNU6-781P, RNU6-789P, RNU6-790P, RNU6-793P, RNU6-795P, RNU6-796P,
RNU6-8, RNU6-805P, RNU6-807P, RNU6-823P, RNU6-826P, RNU6-833P, RNU6-859P, RNU6-878P, RNU6-87P, RNU6-883P, RNU6-88P, RNU6-893P, RNU6-905P, RNU6-908P, RNU6-90P, RNU6-916P, RNU6-917P, RNU6-919P, RNU6-91P, RNU6-921P, RNU6-92P, RNU6-938P, RNU6-942P, RNU6-951P, RNU6-955P,
RNU6-966P, RNU6-968P, RNU6-970P, RNU6-975P, RNU6-979P, RNU6-97P, RNU6-984P, RNU6-993P, RNU6-997P, RNU6ATAC, RNU6ATAC12P, RNU6ATAC27P, RNU6ATAC2P, RNU6ATAC30P, RNU6ATAC41P, RNU6ATAC7P, RNU7-105P, RNU7-113P, RNU7-11P, RNU7-126P, RNU7-129P, RNU7-134P, RNU7-13P, RNU7-14P, RNU7-157P,
RNU7-161P, RNU7-171P, RNU7-193P, RNU7-19P, RNU7-27P, RNU7-30P, RNU7-41P, RNU7-50P, RNU7-55P, RNU7-61P, RNVU1-1, RNVU1-15, RNVU1-17, RNVU1-2, RNVU1-22, RNVU1-23, RNVU1-26, RNVU1-27, RNVU1-28, RNVU1-2A, RNVU1-3, RNVU1-31, RNVU1-4, RNVU1-6, RNY1,
RNY1P9, RNY3P12, RNY3P15, RNY4P19, RNY4P25, RNY4P29, RNY4P3, RNY4P30, RNY4P7, RO60, ROBO1, ROBO2, ROBO3, ROBO4, ROCK1, ROCK1P1, ROCK2, ROM1, ROMO1, ROPN1L, ROR1, ROR2, RORA, RORA-AS1, RORC,
ROSSALIND, RP1, RP1L1, RP9, RP9P, RPA1, RPA2, RPA3, RPAIN, RPAP1, RPAP2, RPEL1, RPEP6, RPF2, RPGRIP1, RPGRIP1L, RPH3A, RPH3AL, RPIA, RPL10, RPL10AP13, RPL10AP2, RPL10AP6, RPL10AP7, RPL10AP9,
RPL10P1, RPL10P15, RPL10P6, RPL11, RPL11P5, RPL12P10, RPL12P12, RPL12P26, RPL12P37, RPL12P40, RPL12P6, RPL13, RPL13A, RPL13AP11, RPL13AP18, RPL13AP19, RPL13AP2, RPL13AP3, RPL13AP5, RPL13P, RPL13P10, RPL13P2, RPL13P5, RPL13P7, RPL14,
RPL14P3, RPL15, RPL15P1, RPL15P13, RPL15P16, RPL15P17, RPL17, RPL17-C18orf32, RPL17P1, RPL17P39, RPL17P4, RPL18AP1, RPL18AP10, RPL18AP16, RPL18AP5, RPL19, RPL19P15, RPL21P107, RPL21P12, RPL21P120, RPL21P122, RPL21P127, RPL21P128, RPL21P13, RPL21P29,
RPL21P36, RPL21P5, RPL21P76, RPL21P78, RPL21P93, RPL21P96, RPL22, RPL22L1, RPL22P19, RPL22P2, RPL22P20, RPL23, RPL23A, RPL23AP11, RPL23AP12, RPL23AP15, RPL23AP23, RPL23AP3, RPL23AP41, RPL23AP42, RPL23AP5, RPL23AP51, RPL23AP52, RPL23AP7, RPL23AP71,
RPL23AP74, RPL23AP79, RPL23AP8, RPL23AP82, RPL23AP89, RPL23AP92, RPL24, RPL24P5, RPL24P8, RPL26, RPL26L1, RPL26L1-AS1, RPL26P29, RPL26P3, RPL26P34, RPL26P4, RPL27, RPL27A, RPL27AP2, RPL27AP5, RPL27P1, RPL27P10, RPL27P11, RPL27P12, RPL27P6,
RPL29, RPL29P2, RPL29P34, RPL3, RPL30, RPL30P1, RPL30P12, RPL31, RPL31P14, RPL31P2, RPL31P21, RPL31P22, RPL31P30, RPL31P4, RPL31P49, RPL31P52, RPL31P7, RPL32, RPL32P23, RPL32P24, RPL32P27, RPL32P29, RPL32P30, RPL34, RPL34-DT,
RPL34P13, RPL34P17, RPL34P21, RPL34P23, RPL34P24, RPL34P27, RPL34P29, RPL34P30, RPL34P5, RPL34P8, RPL35, RPL35A, RPL35AP4, RPL35P1, RPL36, RPL36AL, RPL36AP49, RPL36P10, RPL36P12, RPL36P20, RPL36P6, RPL36P7, RPL36P8, RPL37, RPL37A,
RPL37A-DT, RPL37AP9, RPL37P17, RPL37P19, RPL37P5, RPL39L, RPL3L, RPL3P1, RPL3P4, RPL3P6, RPL3P7, RPL4, RPL41, RPL41P2, RPL4P4, RPL4P5, RPL5, RPL5P1, RPL5P13, RPL5P14, RPL5P2, RPL5P20, RPL5P23, RPL6, RPL6P10,
RPL6P3, RPL6P31, RPL6P4, RPL7, RPL7A, RPL7AP12, RPL7AP14, RPL7AP24, RPL7AP3, RPL7AP30, RPL7AP39, RPL7AP4, RPL7AP40, RPL7AP47, RPL7AP54, RPL7AP74, RPL7AP8, RPL7AP82, RPL7L1, RPL7P12, RPL8, RPL8P4, RPL9, RPL9P25, RPL9P28,
RPL9P3, RPL9P30, RPLP0, RPLP0P2, RPLP1, RPLP1P10, RPLP1P13, RPLP1P3, RPLP1P9, RPLP2, RPN1, RPN2, RPP21, RPP25, RPP30, RPP38, RPP38-DT, RPP40, RPPH1, RPPH1-2P, RPRD1A, RPRD1B, RPRD2, RPRML, RPS10,
RPS10P15, RPS10P22, RPS10P26, RPS10P27, RPS12, RPS12P10, RPS12P12, RPS12P25, RPS12P31, RPS13, RPS13P2, RPS13P3, RPS13P8, RPS14, RPS14P10, RPS15A, RPS15AP11, RPS15AP19, RPS15AP25, RPS15P8, RPS16, RPS16P1, RPS16P2, RPS16P3, RPS16P8,
RPS17, RPS17P3, RPS17P6, RPS18, RPS18P5, RPS19, RPS20, RPS20P23, RPS20P30, RPS20P9, RPS21, RPS21-DT, RPS21P1, RPS23, RPS23P10, RPS24, RPS24P10, RPS25, RPS26P27, RPS26P48, RPS26P9, RPS27, RPS27A, RPS27AP12, RPS27AP4,
RPS27P18, RPS28P2, RPS28P5, RPS28P8, RPS29, RPS29P10, RPS29P14, RPS29P31, RPS29P4, RPS2P1, RPS2P13, RPS2P20, RPS2P21, RPS2P23, RPS2P3, RPS2P31, RPS2P33, RPS2P36, RPS2P37, RPS2P38, RPS2P42, RPS2P45, RPS2P48, RPS2P50, RPS2P57,
RPS2P6, RPS3A, RPS3AP32, RPS3AP46, RPS4X, RPS4XP10, RPS4XP16, RPS4XP5, RPS4XP8, RPS4Y1, RPS4Y1P1, RPS5, RPS5P6, RPS6KA1, RPS6KA2, RPS6KA5, RPS6KB1, RPS6KC1, RPS6KL1, RPS6P17, RPS6P25, RPS7, RPS7P1, RPS7P11, RPS7P3,
RPS7P4, RPS7P5, RPS7P6, RPS8, RPS8P4, RPS8P5, RPS8P7, RPS8P8, RPS8P9, RPSA, RPSAP1, RPSAP16, RPSAP17, RPSAP31, RPSAP36, RPSAP51, RPSAP64, RPSAP71, RPTOR, RPUSD2, RPUSD3, RPUSD4, RRAD, RRAGC, RRAGC-DT,
RRAGD, RRAS2, RRBP1, RRBP1P1, RREB1, RRM1, RRM2, RRM2B, RRM2P2, RRN3, RRN3P1, RRP12, RRP15, RRP1B, RRP36, RRP8, RRS1-DT, RSAD1, RSAD2, RSBN1, RSBN1L, RSF1, RSKR, RSL1D1, RSL24D1,
RSPH14, RSPH4A, RSPH9, RSPO2, RSPO3, RSPRY1, RSRC1, RSRC2, RSRP1, RTBDN, RTEL1, RTEL1-TNFRSF6B, RTEL1P1, RTF1, RTF2, RTKN, RTKN2, RTL1, RTL10, RTL8A, RTN1, RTN2, RTN3, RTN4, RTN4IP1,
RTN4IP1P1, RTN4R, RTN4RL1, RTN4RL1-AS1, RTN4RL2, RTP1, RTP4, RTRAF, RTTN, RUBCN, RUBCNL, RUFY1, RUFY2, RUFY3, RUFY4, RUNDC1, RUNDC3B, RUNX1T1, RUNX2, RUNX3, RUSC1, RUSC1-AS1, RUSC2, RUSF1, RUSF1-DT,
RUVBL1, RUVBL2, RWDD1, RWDD2B, RWDD3, RWDD3-DT, RXFP3, RXRA, RXRB, RXRG, RXYLT1, RYK, RYR1, RYR2, RYR3, S100A10, S100A11, S100A12, S100A13, S100A15A, S100A16, S100A2, S100A3, S100A4, S100A5,
S100A6, S100A7, S100A7A, S100A7P1, S100A8, S100A9, S100B, S100P, S100PBP, S100Z, S1PR1, S1PR2, S1PR3, S1PR5, SAA2, SAA2-SAA4, SAA3P, SAAL1, SACK1A, SACK1B, SACK1C, SACK1F, SACK1H, SACM1L, SACS-AS1,
SAE1, SAFB, SAFB2, SAG, SAILR, SALL2, SAMD11, SAMD12, SAMD13, SAMD14, SAMD15, SAMD3, SAMD4A, SAMD4B, SAMD5, SAMD8, SAMHD1, SAMM50, SAMTOR, SAP130, SAP18P3, SAP30, SAP30-DT, SAP30BP, SAP30BP-AS1,
SAP30L, SAP30L-AS1, SAPCD1, SAR1A, SAR1B, SARAF, SARDH, SARM1, SARNP, SARS1, SARS2, SART3, SASH1, SAT2, SATB1, SATB2, SATB2-AS1, SAV1, SAXO1, SAXO2, SAXO3, SAXO5, SAXO6, SAYSD1, SBDS,
SBDSP1, SBF1, SBF2, SBF2-AS1, SBK1, SBK2, SBNO2, SBSPON, SC5D, SCAANT1, SCAF4, SCAF8, SCAI, SCAMP1, SCAMP2, SCAMP3, SCAMP4, SCAMP5, SCAND1, SCAND3, SCAND3-AS1, SCAP, SCAPER, SCARA3, SCARA5,
SCARB1, SCARB2, SCARF1, SCARF2, SCARNA13, SCARNA16, SCARNA20, SCARNA4, SCARNA7, SCARNA9, SCART1, SCAT1, SCCPDH, SCD, SCD5, SCFD1, SCFD2, SCG3, SCG5, SCGB1A1, SCGB1D1, SCGB1D2, SCGB1D4, SCGB2A1, SCGB2A2,
SCGB2B2, SCGB3A1, SCGN, SCHIP1, SCHLAP1, SCIN, SCLT1, SCLY, SCMH1, SCMH1-DT, SCML1, SCML2, SCML4, SCN2B, SCN3B, SCN4B, SCN5A, SCN7A, SCN8A, SCN9A, SCNN1A, SCNN1B, SCNN1G, SCO1, SCPEP1,
SCRIB, SCRN1, SCRN2, SCRN3, SCTR, SCTR-AS1, SCUBE1, SCUBE2, SCUBE3, SCYL1, SCYL2, SCYL3, SDAD1, SDAD1P1, SDC1, SDC2, SDC3, SDCBP, SDCBP2, SDCBP2-AS1, SDCBP2P1, SDCCAG8, SDE2, SDF2, SDF2L1,
SDF4, SDHA, SDHAF2, SDHAF3, SDHAP1, SDHAP2, SDHAP3, SDHB, SDHC, SDHD, SDK1, SDK1-AS1, SDK2, SDR16C5, SDR16C6P, SDR42E1, SDR42E1P5, SDS, SDSL, SEC11A, SEC13, SEC14L1, SEC14L4, SEC14L5, SEC16A,
SEC1P, SEC22A, SEC22B, SEC22C, SEC23A, SEC23A-AS1, SEC23IP, SEC24A, SEC24B, SEC24B-AS1, SEC24C, SEC24D, SEC31A, SEC31B, SEC61A1, SEC61A2, SEC61B, SEC61G, SEC61G-DT, SEC62, SEC63, SECISBP2, SECISBP2L, SEH1L, SEL1L,
SEL1L2, SEL1L3, SELE, SELENBP1, SELENOF, SELENOH, SELENOI, SELENON, SELENOOLP, SELENOP, SELENOS, SELENOT, SELENOV, SELENOW, SELP, SELPLG, SEM1, SEMA3B, SEMA3C, SEMA3E, SEMA3F, SEMA3F-AS1, SEMA4A, SEMA4B, SEMA4C,
SEMA4D, SEMA4F, SEMA4G, SEMA5A, SEMA5B, SEMA6A, SEMA6B, SEMA6C, SEMA6D, SEMA7A, SENP1, SENP2, SENP3, SENP5, SENP6, SENP8, SEPHS1, SEPSECS, SEPTIN1, SEPTIN10, SEPTIN12, SEPTIN2, SEPTIN3, SEPTIN4, SEPTIN4-AS1,
SEPTIN5, SEPTIN7, SEPTIN7-DT, SEPTIN7P1, SEPTIN7P2, SEPTIN7P6, SEPTIN7P9, SEPTIN8, SEPTIN9, SEPTIN9-DT, SERAC1, SERBP1, SERF2, SERGEF, SERHL, SERHL2, SERINC2, SERINC3, SERINC4, SERINC5, SERP1, SERP2, SERPINA1, SERPINA11, SERPINA13P,
SERPINA2, SERPINA3, SERPINA5, SERPINA6, SERPINB1, SERPINB2, SERPINB5, SERPINB6, SERPINB8P1, SERPINB9, SERPINC1, SERPIND1, SERPINE1, SERPINE2, SERPINF1, SERPING1, SERPINH1, SERPINI1, SERTAD2, SERTAD3, SERTAD3-AS1, SERTAD4, SESN1, SESN3, SESTD1,
SET, SETD1A, SETD2, SETD3, SETD4, SETD5, SETD6, SETD9, SETDB1, SETDB2, SETMAR, SETX, SEZ6, SEZ6L2, SF1, SF3A1, SF3A3, SF3B1, SF3B2, SF3B3, SF3B4, SF3B5, SF3B6, SFI1, SFMBT1,
SFMBT2, SFN, SFPQ, SFR1, SFRP1, SFRP2, SFSWAP, SFT2D1, SFT2D2, SFT2D3, SFTA2, SFTPA1, SFTPA2, SFTPB, SFTPC, SFXN1, SFXN2, SFXN3, SFXN4, SFXN5, SGCA, SGCB, SGCD, SGCE, SGF29,
SGIP1, SGK1, SGK2, SGK3, SGMS1, SGMS2, SGO1, SGO2, SGPL1, SGPP1, SGSH, SGSM1, SGSM2, SGSM3, SGTA, SGTB, SH2B1, SH2B2, SH2B3, SH2D2A, SH2D3A, SH2D3C, SH2D6, SH2D7, SH3BGR,
SH3BGRL2, SH3BP2, SH3BP4, SH3BP5, SH3BP5-AS1, SH3BP5L, SH3GL1, SH3GL1P1, SH3GL2, SH3GL3, SH3GLB1, SH3GLB2, SH3KBP1, SH3PXD2A, SH3RF1, SH3RF2, SH3RF3, SH3TC1, SH3TC2, SH3TC2-DT, SH3YL1, SHANK2, SHARPIN, SHBG, SHC1,
SHC3, SHC4, SHCBP1, SHCBP1L, SHD, SHE, SHF, SHFL, SHH, SHISA3, SHISA5, SHISA6, SHISA7, SHISA8, SHISA9, SHISAL2A, SHISAL2B, SHKBP1, SHLD1, SHLD2, SHLD2P3, SHLD3, SHMT1, SHMT2, SHOC1,
SHOC2, SHOX2, SHPK, SHPRH, SHROOM1, SHROOM3, SHTN1, SIAE, SIAH1, SIAH2, SIDT1, SIDT2, SIGIRR, SIGLEC10, SIGLEC11, SIGLEC15, SIGLEC17P, SIGLEC6, SIGLEC7, SIGLEC8, SIGLEC9, SIGLECL1, SIGMAR1, SIK2, SIK3,
SIKE1, SIL1, SIM1, SIM2, SIMC1, SIN3A, SINHCAF, SINHCAFP3, SIPA1L1, SIPA1L1-AS1, SIPA1L2, SIPA1L3, SIRAL1, SIRAL2, SIRPA, SIRPB1, SIRPB2, SIRT1, SIRT2, SIRT3, SIRT4, SIRT5, SIRT6, SIRT7, SIT1,
SIVA1, SIX1, SIX2, SIX3, SIX6, SKA2, SKA3, SKAP1, SKAP2, SKI, SKIC2, SKIC3, SKIC8, SKIDA1, SKIL, SKOR1-AS1, SKOR2, SKP1, SKP2, SLA, SLA2, SLAIN1, SLAIN2, SLAMF1, SLAMF7,
SLAMF8, SLAMF9, SLBP, SLC10A4, SLC11A1, SLC11A2, SLC12A1, SLC12A2, SLC12A2-DT, SLC12A3, SLC12A4, SLC12A5, SLC12A5-AS1, SLC12A6, SLC12A7, SLC12A8, SLC12A9, SLC12A9-AS1, SLC13A2, SLC13A3, SLC13A4, SLC13A5, SLC14A1, SLC15A2, SLC15A3,
SLC15A4, SLC16A1, SLC16A10, SLC16A12, SLC16A14P1, SLC16A2, SLC16A3, SLC16A5, SLC16A6, SLC16A7, SLC16A9, SLC17A3, SLC17A5, SLC17A7, SLC17A8, SLC18A1, SLC18B1, SLC19A1, SLC19A2, SLC19A3, SLC1A2, SLC1A3, SLC1A3-AS1, SLC1A4, SLC1A5,
SLC1A6, SLC20A1, SLC20A2, SLC22A1, SLC22A11, SLC22A12, SLC22A14, SLC22A15, SLC22A17, SLC22A2, SLC22A20P, SLC22A23, SLC22A31, SLC22A4, SLC22A5, SLC22A6, SLC22A7, SLC22A8, SLC23A1, SLC23A2, SLC24A1, SLC24A4, SLC24A5, SLC25A1, SLC25A11,
SLC25A12, SLC25A13, SLC25A14, SLC25A16, SLC25A18, SLC25A18P1, SLC25A19, SLC25A1P5, SLC25A21, SLC25A21-AS1, SLC25A23, SLC25A24, SLC25A25, SLC25A26, SLC25A28, SLC25A29, SLC25A3, SLC25A30, SLC25A32, SLC25A33, SLC25A35, SLC25A36, SLC25A37, SLC25A39, SLC25A39P2,
SLC25A4, SLC25A40, SLC25A43, SLC25A44, SLC25A46, SLC25A48, SLC25A51, SLC25A51P4, SLC25A52, SLC25A5P5, SLC25A6P1, SLC25A6P3, SLC25A6P4, SLC25A6P6, SLC26A10P, SLC26A11, SLC26A2, SLC26A7, SLC26A9, SLC27A1, SLC27A2, SLC27A3, SLC27A4, SLC27A5, SLC27A6,
SLC28A1, SLC28A2, SLC28A2-AS1, SLC28A3, SLC29A1, SLC29A2, SLC29A3, SLC29A4, SLC2A1, SLC2A1-DT, SLC2A10, SLC2A11, SLC2A13, SLC2A14, SLC2A4, SLC2A4RG, SLC2A6, SLC2A8, SLC2A9, SLC30A1, SLC30A10, SLC30A3, SLC30A4, SLC30A5, SLC30A6,
SLC30A6-DT, SLC30A8, SLC31A2, SLC33A2, SLC34A2, SLC35A1, SLC35A2, SLC35A3, SLC35A4, SLC35A5, SLC35B1, SLC35B2, SLC35B3, SLC35B4, SLC35C1, SLC35D1, SLC35D2, SLC35D4, SLC35E1, SLC35E2B, SLC35E3, SLC35E4, SLC35F1, SLC35F2, SLC35F3,
SLC35F4, SLC35F5, SLC35G1, SLC35G2, SLC35G4, SLC35H1, SLC36A1, SLC36A2, SLC36A3, SLC36A4, SLC37A1, SLC37A3, SLC37A4, SLC38A1, SLC38A10, SLC38A12, SLC38A2, SLC38A2-AS1, SLC38A3, SLC38A4, SLC38A4-AS1, SLC38A6, SLC38A7, SLC38A9, SLC39A1,
SLC39A10, SLC39A11, SLC39A12, SLC39A13, SLC39A14, SLC39A3, SLC39A5, SLC39A6, SLC39A7, SLC39A8, SLC39A9, SLC3A1, SLC3A2, SLC41A1, SLC41A2, SLC41A3, SLC41A3-AS1, SLC43A1, SLC43A2, SLC43A3, SLC44A1, SLC44A2, SLC44A3, SLC44A3-AS1, SLC44A4,
SLC45A1, SLC45A2, SLC45A3, SLC45A4, SLC46A1, SLC46A2, SLC46A3, SLC47A1, SLC47A1P1, SLC47A2, SLC48A1, SLC49A4, SLC4A1, SLC4A10, SLC4A11, SLC4A1AP, SLC4A2, SLC4A3, SLC4A5, SLC4A7, SLC4A8, SLC4A8-AS1, SLC50A1, SLC51A, SLC52A2,
SLC52A3, SLC5A1, SLC5A2, SLC5A3, SLC5A6, SLC5A7, SLC5A9, SLC60A1, SLC60A2, SLC60A2-DT, SLC61A1, SLC66A1, SLC66A1LP, SLC66A2, SLC66A2P1, SLC66A2P2, SLC66A3, SLC67A1, SLC67A1-AS, SLC67A2, SLC68A1, SLC6A1, SLC6A1-AS1, SLC6A11, SLC6A12,
SLC6A12-AS1, SLC6A13, SLC6A15, SLC6A17, SLC6A2, SLC6A20, SLC6A4, SLC6A6, SLC6A7, SLC6A8, SLC6A9, SLC71A1, SLC71A2, SLC71A3P, SLC7A1, SLC7A11-AS1, SLC7A14, SLC7A2, SLC7A5, SLC7A5P1, SLC7A6, SLC7A6OS, SLC7A7, SLC7A8, SLC7A9,
SLC8A1, SLC8A3, SLC8B1, SLC9A1, SLC9A3-OT1, SLC9A3P2, SLC9A3P3, SLC9A4, SLC9A5, SLC9A6, SLC9A8, SLC9B1, SLC9B1P3, SLC9B2, SLC9D1, SLCO1A2, SLCO1B3, SLCO1B3-SLCO1B7, SLCO2B1, SLCO3A1, SLCO4C1, SLCO6A1, SLF1, SLF2, SLFN11,
SLFN12, SLFN12L, SLFN13, SLFNL1, SLIRP, SLIRP-OT1, SLIT1, SLIT2, SLIT3, SLK, SLMAP, SLPI, SLTM, SLU7, SLX9, SMAD1-AS2, SMAD2, SMAD3, SMAD4, SMAD5, SMAD6, SMAD7, SMAGP, SMAP2, SMARCA1,
SMARCA2, SMARCA4, SMARCA5, SMARCAD1, SMARCAD1-DT, SMARCAL1, SMARCB1, SMARCC1, SMARCC2, SMARCD1, SMARCD2, SMARCD3, SMARCE1, SMASR, SMBD1P, SMC1A, SMC1B, SMC2, SMC3, SMC4, SMC5, SMC6, SMCHD1, SMCO4, SMG1,
SMG1P1, SMG1P3, SMG1P5, SMG5, SMG6, SMG7, SMG7-AS1, SMG9, SMIM1, SMIM10, SMIM10L1, SMIM14, SMIM14-DT, SMIM15, SMIM19, SMIM2-AS1, SMIM20, SMIM22, SMIM23, SMIM24, SMIM26, SMIM29, SMIM29-AS1, SMIM30, SMIM32,
SMIM35, SMIM36, SMIM45, SMIM5, SMIM7, SMNDC1, SMO, SMOC1, SMOX, SMPD1, SMPD2, SMPD4, SMPD4BP, SMPD4P1, SMPDL3A, SMU1, SMUG1, SMURF1, SMURF2, SMYD1, SMYD2, SMYD3, SMYD4, SMYD5, SNAI1,
SNAI2, SNAI3, SNAI3-AS1, SNAP23, SNAP25, SNAP25-AS1, SNAP29, SNAP91, SNAPC1, SNAPC2, SNAPC3, SNAPC4, SNCA, SNCA-AS1, SNCAIP, SNCAIP-AS3, SNCB, SND1, SNED1, SNF8, SNHG1, SNHG10, SNHG11, SNHG12, SNHG15,
SNHG16, SNHG17, SNHG18, SNHG20, SNHG21, SNHG25, SNHG28, SNHG3, SNHG31, SNHG32, SNHG33, SNHG4, SNHG5, SNHG7, SNHG8, SNN, SNORA10B, SNORA12, SNORA13, SNORA14B, SNORA16A, SNORA17A, SNORA1B, SNORA21, SNORA22,
SNORA22C, SNORA24, SNORA24B, SNORA26, SNORA28, SNORA2C, SNORA35B, SNORA38, SNORA3C, SNORA40, SNORA44, SNORA47, SNORA48, SNORA50A, SNORA50C, SNORA54, SNORA57, SNORA5A, SNORA5C, SNORA63, SNORA63D, SNORA68B, SNORA71D, SNORA71E, SNORA73
